hypophosphatemic nephrolithiasis/osteoporosis 2
Xenopus laevis, Alliance of Genome Resources disease annotations

A hypophosphatemic nephrolithiasis/osteoporosis that has material basis in heterozygous mutation in the SLC9A3R1 gene on chromosome 17q25.1.

Identifier: DOID:0080078
Synonyms: NHERF1-RELATED CONDITION; NPHLOP2
Parent terms: is a autosomal dominant disease; is a hypophosphatemic nephrolithiasis/osteoporosis; is a renal tubular transport disease
Evidence codes: IEA electronic annotation

Associated genes (2):
- nherf1.L (NHERF family PDZ scaffold protein 1 L homeolog): implicated via orthology, IEA based on NHERF1 (Hsa)
- nherf1.S (NHERF family PDZ scaffold protein 1S homeolog): implicated via orthology, IEA based on NHERF1 (Hsa)
